Natural killer cell, Splenic red pulp
Homo sapiens, CellMarker 2.0

Cell Ontology: CL:0000623
Papers: Mapping of NKp46(+) Cells in Healthy Human Lymphoid and Non-Lymphoid Tissues. Frontiers in immunology 2012 (PMID 23181063)
Tissue: Splenic red pulp
Condition: normal

Marker genes (1):
- NCR1 (natural cytotoxicity triggering receptor 1): experiment (PMID 23181063)
